RFLNB (Homo sapiens): relations recorded in curated interaction databases

RFLNB interacts with CALD1 (BioGRID) [PMID 35271311]; CAPN6 (IntAct/BioGRID) [PMID 28514442, 33961781]; CAPZB (BioGRID) [PMID 35271311]; DCAF15 (BioGRID) [PMID 31452512]; DCPS (BioGRID) [PMID 29478914]; E2F4 (BioGRID) [PMID 35253629]; EZR (IntAct/BioGRID) [PMID 29568061]; FBLIM1 (BioGRID) [PMID 33961781]; KAT5 (IntAct/BioGRID/HPRD) [PMID 16169070]; LAD1 (BioGRID) [PMID 33961781]; MED4 (IntAct/BioGRID) [PMID 25281560]; NPPB (BioGRID) [PMID 33961781]; NUDT5 (BioGRID) [PMID 33961781]; NUPR1 (BioGRID) [PMID 32780723]; PPP1R16A (IntAct/HPRD) [PMID 16169070]; SCARB2 (IntAct/BioGRID) [PMID 30833792]; STAT3 (IntAct/BioGRID) [PMID 35140242]; TANC2 (BioGRID) [PMID 33961781]; TNFRSF10C (IntAct/BioGRID/HPRD) [PMID 16169070]; VMP1 (IntAct/BioGRID) [PMID 30833792]; ZBTB16 (IntAct/BioGRID/HPRD) [PMID 16169070].